Monocytes, Digit tip
Mus musculus, singleCellBase

Papers: Cellular Heterogeneity and Lineage Restriction during Mouse Digit Tip Regeneration at Single-Cell Resolution
Tissue: Digit tip

Markers, PMID 32097654 (3):
Cd14 Cd86 Lyz2
